PMC10099894-NAN-49-0-s001.xlsx-GENIC INTERSECT VCF-MID TBX1
Homo sapiens, Enrichr library Rummagene transcription factors

Study: PMC10099894
Set type: gene sets mined from supplementary tables of open-access papers
Resource: https://rummagene.com/

Genes (1000):
PLA2G2C, SH3KBP1, OSBPL9, SSX9P, RALGAPA1, NDUFB2, RSBN1, TRIM49D2, EXT1, PDZRN4, PRKCE, RNF10, SPOCK1, GNA13, CHURC1-FNTB, TBX15, USP13, KIAA1328, ITGB3BP, H2BC11, SEMA6A, VDAC3, SKIC8, ZFAT, CDH19,
ZBTB38, ASPH, AGPS, LAMC3, DMD, IPO5, INTS6, LRRTM4, DSCAM, UGT8, TPK1, PKIB, ATAD2B, IREB2, CACNB2, CCDC68, PACSIN1, PALLD, PIK3R1, VTA1, ELMOD2, BACH2, ATXN10, MAP4K3, MS4A13,
ARHGEF7, SGO2, C1D, CCN4, KANK1, ESRRG, MTF2, DPP10, SH3RF3, SEMA6B, CNTN5, LIMA1, CCDC149, AGMO, GRIA4, TECPR2, DTWD2, THSD4, CTNNA2, TRAPPC10, ACAP2, NEK6, SEMA5A, WWOX, BTBD9,
COL4A1, IQCJ-SCHIP1, GRPR, LHFPL3, MAPRE2, BIRC5, EPB41L4B, COPS4, SGPL1, SLC17A5, TET2, CPB1, ZNF281, CTPS2, AKAP8L, RIPPLY2, MYBL1, EIF4E3, TRIM49D1, TTLL5, TFAP2A, RELCH, VCPIP1, KPNA2, POLR3C,
RBM10, PREPL, PCDH15, ZC3H8, ACSS3, TEX9, GOLM2, DGKH, TRIM64C, LDLRAD4, MTM1, ANKRD46, FBN2, LRRC7, TUSC3, MAPK10, RHEB, QPCT, SYNPO2, ZC3H3, BRINP3, FOXO1, NTN1, NSUN6, INPP5D,
CATSPERB, DCLK1, GPBP1L1, TRAPPC8, GNAI1, MAZ, ADCY9, CNDP1, RAB28, CDA, PRKN, NRG3, GXYLT1, SERPINB13, CLSTN2, DLG1, RBMS3, FANCB, TTN, SOBP, LYPD6B, KLF17, ROR2, CRCT1, WDR88,
MUC17, PWWP3B, HUWE1, KIAA1217, CHD7, CLCN3, NELL2, NBAS, CHRDL1, HECW2, CFTR, GRM8, SINHCAF, CAMK2D, UBR1, EFEMP1, CATSPERE, AGBL4, DGKG, PRDM6, BRD3, DOK6, ROS1, HKDC1, COPG1,
FRMD3, RYR3, GPHN, GYPC, VGLL1, CMTM4, KRT74, YME1L1, GBF1, HBE1, UNC5C, PTPN4, PTPRZ1, EPRS1, L3MBTL4, NUDCD3, PDE4D, ACACA, ZMAT2, SEMA3E, MAST2, BIRC6, TRPM1, IMMP2L, PAQR3,
ADAM29, GABBR2, FBXW4, REPS1, CD300C, MLLT1, RALGPS1, PTPRF, WNT4, COQ5, RALYL, NEDD4, BRD4, DNAH7, CIAPIN1, TASP1, SLC7A8, BNC2, SMARCC1, SUN2, SPG11, MACROD2, CALB1, AUNIP, NCAN,
SYNE1, DOCK10, SUPT3H, DIAPH2, SMG1, SAMTOR, PPP1R9A, RPS7, CSF3R, CLEC12B, SCP2, HERC3, CR1L, CFHR3, MRTFA, IGF2BP2, ZFAND3, GPR75-ASB3, SLC22A16, QTMAN, SORBS1, ADGRG6, TBC1D22A, TANGO6, ACVR2A,
MTCL2, EIF2S3, MGST1, TLE1, HEATR5B, PANK4, GPR139, MFNG, KIF5B, TBC1D19, EPS8, NAPEPLD, ZDHHC14, CDK13, GRIK2, SATB2, COL19A1, FOXK2, TMEM135, PIGN, SSX2B, GTF2B, ALK, USP6, ARFGEF2,
NOX3, FER1L6, PRTG, OR52J3, FRMPD2, PRKCH, GPC3, ATP13A4, LRCH2, SEC24D, ARL13B, PRKDC, CHAT, RUNX1, RYR2, GRIK1, CACNG2, MCMDC2, ASCC3, BICD1, FRMPD2B, SHTN1, EXOC6B, TFPI2, GALNTL6,
PCDH9, PCDH17, VWA8, CFI, KCNIP4, USP34, TMC7, SH2D4A, NPEPPS, PTPRS, KLK15, RGS7, COPS2, PMFBP1, FHOD3, ZSWIM4, INSR, CLPSL2, AGO2, ATG5, ARHGEF40, RFX3, SDK1, CDYL, HEBP2,
ZMAT4, CCDC148, SORCS1, CEP63, FMN2, WDR48, PHKA2, TNS3, PPP1R16B, PRICKLE2, AVEN, MYOT, REC114, SLC30A4, PARD3B, EIF4G3, ULK4, DGCR6, ZNF341, RTL8C, LRPPRC, BBS9, TCF7L2, SNRNP40, SGMS2,
UPRT, TJP1, P3H2, VXN, EBF1, TSPAN12, H1-6, ANKRD44, NRXN1, FRMD4B, DCPH1, SLC8A1, EPHA5, FSTL5, THSD7A, FGF13, SYT1, SSX2, TRAPPC2, VCF1, CASC3, TNFRSF13B, OR2L13, RNF144A, WDR59,
ATP6V0E1, UBR5, GSR, COL4A4, LRRN1, TNRC6B, SMURF1, SENP7, TYW1B, RORB, KANSL1L, NSMCE2, VTI1A, RIMS2, CDH13, RTL8A, CPA4, KLHL28, MS4A14, ENPP6, ERG, POLN, NTRK2, RAD51B, SLC46A1,
NOL10, RPRD2, LATS2, ANKRD29, KCNIP1, AGPAT4, PORCN, POLR3A, MBD5, VAV3, NOVA1, AGAP1, ARHGAP10, SNCAIP, OCA2, BRCA1, GLTP, ZNF880, UVRAG, FOXJ3, ODF2L, PRMT2, ROBO2, SHANK2, PDE11A,
RGSL1, CPA6, GRIK5, SRBD1, FGF1, DPY19L1, ZBTB40, CNTN1, ZEB1, KAT6A, PRKD1, USP43, SLC9A1, SLC9A9, IKZF3, ARID4B, AGPAT5, ARHGAP6, CTIF, FOXP1, CEP89, CNIH3, EML6, TENM2, FARP2,
SLC46A2, LOXL3, HEATR1, GALNT17, PACSIN2, PITPNC1, CLASP1, BANK1, TTC8, LRMDA, ARFGEF1, ZMIZ1, RALGAPA2, SNX25, CCDC80, DNAAF9, LSM2, EXTL3, EPHA7, EDIL3, VPS13D, MAGI2, CUX1, CDH12, PLCL1,
PJA2, TPM2, NAALADL2, ATRX, KLHL35, TRIM51, SNAPC2, CALN1, SPATA17, WDFY2, AOX1, ADGRV1, PPFIA2, WBP1L, RIOK3, FRMD7, NLGN4Y, F13B, MCTP2, RRP15, GRID2, CFDP1, STAG1, DPYD, TMEFF1,
GABRB3, JAG1, WDR7, ZNF644, TUBA1C, SNX14, ASXL1, ZNF532, RNF150, TAF2, GPC6, KCNA1, KIAA0513, TFCP2, DENND1A, STAG2, OSBPL8, SSX1, GABRB1, VPS41, ANKIB1, STXBP5L, TBCK, DIP2A, KIAA0319,
NEK11, ARHGAP32, EDNRA, ROBO1, INPPL1, SOX17, ACSL3, PRKAB2, DNAJC10, DDX60, METAP1D, TSPAN8, SSX4, IL12RB2, ZDHHC17, HPS5, TBX22, ASAP2, TLL1, ETV1, PDE10A, ATP2B1, SLC25A43, CR1, ARHGAP30,
ZC3H6, XIRP2, ADGRD1, CEP152, MYT1L, LIG4, CABIN1, EDAR, AFAP1L2, SSX6P, PDGFA, FRA10AC1, LRRC4C, KIF9, MTMR6, ALX1, STARD3NL, APLP1, RAB11A, CADM1, ASB3, FAM120A, GSK3B, PPP1R1C, ADGRE2,
ADAM2, RTN1, RGL1, AGTPBP1, ZNF592, XYLT1, INSC, MOGAT1, DYNC2H1, PELI1, RIMBP2, EFCAB10, CD69, LEMD3, SPACA7, CRX, VNN1, PLPP3, LPP, SCG3, RBFOX1, KIAA1958, AHNAK, KIZ, PSD3,
ARHGAP12, NAA16, NDUFAF5, IL1RAPL1, DDX10, RPA3, PIEZO2, SESN1, SACS, ADGRL3, CFHR4, FNTB, EPHA6, ITGA9, WNK3, SLC9C1, DCC, BAZ1A, HELLS, RFX7, SENP6, PAXBP1, TIAM1, KIF21A, NALF1,
MICAL3, MED12L, CHMP3, CACNB4, NCOA3, GRID2IP, ALKAL1, EXD1, RAMP1, DLG2, FGF14, TXLNG, PAWR, UTP6, EPHX4, NDUFAF2, SYCP2, GRM5, NR1D2, PLEKHA1, POP4, LRRFIP2, MTUS2, MOSPD1, RRM1,
NFU1, ME1, NRXN3, GOSR1, DOCK8, ORC5, OSBPL10, ANKRD28, PTK2, SYK, HM13, TMEM132D, PLEKHA7, TRIM49C, LRBA, PDS5A, FBXO9, CSMD1, GJA8, STARD8, RXRG, USP32, ZNF804B, MSANTD3-TMEFF1, ACSL4,
IL1R2, CHST15, PIK3CA, TMEM53, CNBD1, TYW1, AOAH, PROX1, IKZF2, NLGN4X, SUGCT, LINGO2, SND1, RNF103-CHMP3, RFC4, EFNB2, HTR4, SSX8P, TRPM6, ARPC1A, TENM3, DAPK1, HMBOX1, RAI1, EXOC4,
PTPRD, ANKS1B, CAMTA1, CMC1, CCBE1, SMC2, ZSCAN4, ZSWIM6, CELF2, HS2ST1, PTPRK, RBM6, NECTIN2, CDH9, CACUL1, GSTM1, MCU, DMXL1, TRAPPC9, TRIM64B, PRKAG2, ZNF136, CHSY1, NIPBL, GIGYF2,
TRIM77, GLIPR1, RIT2, NTRK3, TSPAN15, DNM3, NALCN, CPPED1, COL25A1, PIP4K2B, TGM5, ZNF462, AFTPH, MYO7A, MAP2K1, PPP1R12B, WDR43, PSMA3, SVIL, CAMK4, ST7, CLIP1, TANC2, ANO2, PIAS4,
SUCO, SH3D19, GPR55, ADGRE5, ZMYND11, FAHD1, TRIM64, PCMT1, OLA1, TMEM63B, ADGRB3, DLGAP2, DGCR6L, CCDC178, SRGAP3, ATXN1, PSMD14, LRP1B, ALDH18A1, RNF24, MACF1, TENT5A, SHISA6, RUNDC3B, WDR70,
TFCP2L1, COL9A1, ANKFN1, ENAH, CTU1, TTBK2, PLCB1, SLC12A3, APBA1, ATP8A2, GPBP1, UBE2E2, IP6K1, SGSM1, DNAAF11, HIVEP1, PIGU, NSL1, SV2B, HEPH, IQUB, DUS2, PALM2AKAP2, TRIM43, CSMD3,
VBP1, KIF26A, HIKESHI, PRKCA, DPYSL2, RABEP1, RTL8B, GSTM5, ABCA3, WIPI2, SSX3, SNX7, ADAM23, NCKAP1, SPON1, EIF2S3B, ARHGEF26, EFHC2, STIM1, AGBL1, CCDC88B, CGNL1, TCAIM, TRPM7, CDK12,
SPATA24, HIVEP2, BABAM2, AP1AR, IFT88, ZNF277, INPP4B, XRCC5, GAS2, SYNPR, TRABD2B, LCK, NUS1, ITFG2, ARID1B, PARN, TNR, TFB2M, ADCY10, ZMAT3, DEFB110, GATA4, ZSWIM8, VIRMA, ADGRL1,
SSX4B, MEF2A, ATP8A1, SCAF8, ACVR2B, LUC7L3, ADK, INTS9, PKIA, THOC2, ENOX1, CNTNAP5, SMYD3, SPOCK3, NCKAP5, PACRG, RASAL2, CPVL, UBL3, TDRD3, RGS6, TBC1D1, EPHX1, CLCA2, FAM135A,
WASF3, VPS13B, CLIP2, PMS1, CHN1, IQGAP2, CDKAL1, ADTRP, AFF2, UNC5A, TRIM49B, DGKB, MRPS28, PPIP5K2, LARGE1, CNTNAP2, NAV3, SGCZ, KCTD7, DNAJC1, NUP37, USP53, ASTN2, DNAJC13, MFSD6,
USP40, CRTAP, GPR39, RSPO3, PTPN23, IVD, TTF1, SSX7, ZNF362, CENPV, NELL1, TMTC2, SCFD2, CDYL2, PPP3CC, STAC, PSME4, TFEC, COL22A1, AHI1, PRDM2, NCOA7, DDX6, NTM, ARHGAP24,
CASTOR2, ZNF608, CKAP5, ZFYVE21, FAT4, PLEKHA3, UBAP1, MAF, CECR2, KCNB2, ACOT12, KCTD16, FERMT1, NBEAL1, CYP2J2, ZRANB3, VTCN1, FRZB, FOXC1, CACNG3, NEGR1, WDTC1, MAMLD1, KLF12, SNTG2,
NEK7, MDGA1, NTNG1, DSCAML1, TRIM72, CTSC, ABCA8, TRIM43B, DACH1, SPEN, TRIM49, RBM4B, CASTOR3P, NPAS3, SHLD2, ANO6, SNTG1, MAOA, ZC2HC1A, NSA2, DIAPH3, FBXO11, BMP1, TRIM51G, EPHA10,
GFI1B, RABGAP1L, COL24A1, RAB3C, SAMD9L, EPHA3, MID1, RADX, NGEF, CD226, SLC9A7, SETBP1, TRMT9B, ADAMTSL1, NLGN1, GABPB1, KCNT2, IFT140, BNC1, PLXDC2, ZGRF1, CCSER1, SSX5, CSTPP1, SCEL
